cilium-dependent cell motility
Gallus gallus, Gene Ontology annotations

Cell motility due to the motion of one or more eukaryotic cilia. A eukaryotic cilium is a specialized organelle that consists of a filiform extrusion of the cell surface. Each cilium is bounded by an extrusion of the cytoplasmic (plasma) membrane, and contains a regular longitudinal array of microtubules, anchored basally in a centriole.

Identifier: GO:0060285
Synonyms: cilium cell motility; microtubule-based flagellar cell motility
Parent terms: is a cilium or flagellum-dependent cell motility
Child terms with annotated genes: flagellated sperm motility (63); cilium movement involved in cell motility (69)
Aspect: biological process
Evidence codes: IBA biological aspect of ancestor; IEA electronic annotation

Genes annotated directly (5):
- EFHC1 (EF-hand domain containing 1): involved in, IBA
- DRC1 (dynein regulatory complex subunit 1): involved in, IBA; IEA
- CCDC39 (coiled-coil domain containing 39): involved in, IBA; IEA
- DNAAF2 (dynein axonemal assembly factor 2): involved in, IBA; IEA
- CCDC65 (coiled-coil domain containing 65): involved in, IBA

Further genes annotated to more specific terms (69):
- IQUB (IQ motif and ubiquitin domain containing)
- CEP78 (centrosomal protein 78)
- CFAP44 (cilia and flagella associated protein 44)
- EFHB (EF-hand domain family member B)
- CFAP61 (cilia and flagella associated protein 61)
- CFAP65 (cilia and flagella associated protein 65)
- IQCG (IQ motif containing G)
- TCTE1 (t-complex-associated-testis-expressed 1)
- CFAP161 (cilia and flagella associated protein 161)
- C1HXORF59 (chromosome 1 open reading frame, human CXORF59)
- LOC107049033 (radial spoke head protein 4 homolog A-like)
- CFAP107 (cilia and flagella associated protein 107)
- CFAP45 (cilia and flagella associated protein 45)
- LRRC46 (leucine rich repeat containing 46)
- CFAP58 (cilia and flagella associated protein 58)
- TTC12 (tetratricopeptide repeat domain 12)
- DNAH1 (dynein axonemal heavy chain 1)
- TTLL5 (tubulin tyrosine ligase like 5)
- DNAH8 (dynein axonemal heavy chain 8)
- DDO (D-aspartate oxidase)
- DZIP1 (DAZ interacting zinc finger protein 1)
- NME7 (NME/NM23 family member 7)
- LZTFL1 (leucine zipper transcription factor like 1)
- DNAAF5 (dynein axonemal assembly factor 5)
- DNAH3 (dynein axonemal heavy chain 3)
- SPAG8 (sperm associated antigen 8)
- ARMC2 (armadillo repeat containing 2)
- TEKT2 (tektin 2)
- TENT5C (terminal nucleotidyltransferase 5C)
- CFAP43 (cilia and flagella associated protein 43)
- RIBC2 (RIB43A domain with coiled-coils 2)
- DRC7 (dynein regulatory complex subunit 7)
- MEIG1 (meiosis/spermiogenesis associated 1)
- LRRC6 (leucine rich repeat containing 6)
- CCDC146 (coiled-coil domain containing 146)
- CIMIP2C (ciliary microtubule inner protein 2C)
- MAFIP (MAFF interacting protein (pseudogene))
- CFAP206 (cilia and flagella associated protein 206)
- TTLL1 (tubulin tyrosine ligase like 1)
- TPGS1 (tubulin polyglutamylase complex subunit 1)
- CFAP68 (cilia and flagella associated protein 68)
- WDR63 (WD repeat domain 63)
- TEKT1 (tektin 1)
- ATP2B4 (ATPase plasma membrane Ca2+ transporting 4)
- ADCY3 (adenylate cyclase 3)
- CFAP77 (cilia and flagella associated protein 77)
- SPACA9 (sperm acrosome associated 9)
- ZMYND12 (zinc finger MYND-type containing 12)
- TEKT3 (tektin 3)
- PIH1D3 (PIH1 domain containing 3)
- SPEF2 (sperm flagellar 2)
- TEKT5 (tektin 5)
- CFAP20 (cilia and flagella associated protein 20)
- MNS1 (meiosis specific nuclear structural 1)
- CFAP54 (cilia and flagella associated protein 54)
- DNAH5L (dynein axonemal heavy chain 5-like)
- GAS8 (growth arrest specific 8)
- DUSP3 (dual specificity phosphatase 3)
- ENKUR (enkurin, TRPC channel interacting protein)
- CEP131 (centrosomal protein 131)
- DDX4 (DEAD-box helicase 4)
- DNALI1 (dynein axonemal light intermediate chain 1)
- SPMIP6 (sperm microtubule inner protein 6)
- EFHC2 (EF-hand domain containing 2)
- PIERCE1 (piercer of microtubule wall 1)
- DNAH12 (dynein, axonemal, heavy chain 12)
- CFAP97D1 (CFAP97 domain containing 1)
- LRRC23 (leucine rich repeat containing 23)
- IFT81 (intraflagellar transport 81)
